Organism: Homo sapiens
Source: Gene Ontology annotations
Aspect: biological process
Evidence codes: IBA biological aspect of ancestor; IEA electronic annotation

Genes annotated directly (2):
- CKS1B (CDC28 protein kinase regulatory subunit 1B): involved in, IBA
- CKS2 (CDC28 protein kinase regulatory subunit 2): involved in, IBA

Genes annotated directly: involved in, IEA (5):
LATS2, CCNB1, CCNA2, LATS1, CCNB2

Further genes annotated to more specific terms (115):
- ABCB1 (ATP binding cassette subfamily B member 1)
- ACVR1B (activin A receptor type 1B)
- ANAPC1 (anaphase promoting complex subunit 1)
- ANAPC2 (anaphase promoting complex subunit 2)
- ARPP19 (cAMP regulated phosphoprotein 19)
- AURKA (aurora kinase A)
- BCAT1 (branched chain amino acid transaminase 1)
- BIRC5 (baculoviral IAP repeat containing 5)
- BRSK1 (BR serine/threonine kinase 1)
- BRSK2 (BR serine/threonine kinase 2)
- CACUL1 (CDK2 associated cullin domain 1)
- CAMK2A (calcium/calmodulin dependent protein kinase II alpha)
- CCDC57 (coiled-coil domain containing 57)
- CCNA1 (cyclin A1)
- CCNB3 (cyclin B3)
- CCND1 (cyclin D1)
- CCND2 (cyclin D2)
- CCND3 (cyclin D3)
- CCNE1 (cyclin E1)
- CCNE2 (cyclin E2)
- CCNF (cyclin F)
- CCNG1 (cyclin G1)
- CCNG2 (cyclin G2)
- CCNI (cyclin I)
- CCNI2 (cyclin I family member 2)
- CCNJ (cyclin J)
- CCNJL (cyclin J like)
- CCNO (cyclin O)
- CCNP (cyclin P)
- CCNY (cyclin Y)
- CDC23 (cell division cycle 23)
- CDC25A (cell division cycle 25A)
- CDC25B (cell division cycle 25B)
- CDC25C (cell division cycle 25C)
- CDC27 (cell division cycle 27)
- CDC34 (cell division cycle 34, ubiquitin conjugating enzyme)
- CDC7 (cell division cycle 7)
- CDK1 (cyclin dependent kinase 1)
- CDK10 (cyclin dependent kinase 10)
- CDK14 (cyclin dependent kinase 14)
- CDK2 (cyclin dependent kinase 2)
- CDK3 (cyclin dependent kinase 3)
- CDK4 (cyclin dependent kinase 4)
- CDK6 (cyclin dependent kinase 6)
- CDKN1A (cyclin dependent kinase inhibitor 1A)
- CDKN1B (cyclin dependent kinase inhibitor 1B)
- CDKN3 (cyclin dependent kinase inhibitor 3)
- CHEK2 (checkpoint kinase 2)
- CHMP2A (charged multivesicular body protein 2A)
- CHMP4B (charged multivesicular body protein 4B)
- CHMP7 (charged multivesicular body protein 7)
- CLASP1 (cytoplasmic linker associated protein 1)
- CLASP2 (cytoplasmic linker associated protein 2)
- CTDP1 (CTD phosphatase 1)
- CUL1 (cullin 1)
- CUL2 (cullin 2)
- CUL4A (cullin 4A)
- CUL4B (cullin 4B)
- CUL5 (cullin 5)
- DBF4 (DBF4-CDC7 kinase regulatory subunit)
- DNM2 (dynamin 2)
- E2F3 (E2F transcription factor 3)
- EIF4E (eukaryotic translation initiation factor 4E)
- EIF4EBP1 (eukaryotic translation initiation factor 4E binding protein 1)
- ENSA (endosulfine alpha)
- EPS8 (EGFR pathway substrate 8, signaling adaptor)
- FBXL15 (F-box and leucine rich repeat protein 15)
- FBXL7 (F-box and leucine rich repeat protein 7)
- FBXO43 (F-box protein 43)
- FOXM1 (forkhead box M1)
- GPR132 (G protein-coupled receptor 132)
- GSPT1 (G1 to S phase transition 1)
- HINFP (histone H4 transcription factor)
- KDM8 (lysine demethylase 8 (putative))
- KHDRBS1 (KH RNA binding domain containing, signal transduction associated 1)
- LCMT1 (leucine carboxyl methyltransferase 1)
- MASTL (microtubule associated serine/threonine kinase like)
- MELK (maternal embryonic leucine zipper kinase)
- MNAT1 (MNAT1 component of CDK activating kinase)
- MYC (MYC proto-oncogene, bHLH transcription factor)
- NEK2 (NIMA related kinase 2)
- NES (nestin)
- PHF8 (PHD finger protein 8)
- PIAS1 (protein inhibitor of activated STAT 1)
- PIM2 (Pim-2 proto-oncogene, serine/threonine kinase)
- PKMYT1 (protein kinase, membrane associated tyrosine/threonine 1)
- PLCB1 (phospholipase C beta 1)
- PLK1 (polo like kinase 1)
- PLK2 (polo like kinase 2)
- PLK3 (polo like kinase 3)
- POLE (DNA polymerase epsilon, catalytic subunit)
- PPME1 (protein phosphatase methylesterase 1)
- PPP2R2D (protein phosphatase 2 regulatory subunit Bdelta)
- PPP6C (protein phosphatase 6 catalytic subunit)
- RBX1 (ring-box 1)
- RCC1 (regulator of chromosome condensation 1)
- RPS6KB1 (ribosomal protein S6 kinase B1)
- SKP1 (S-phase kinase associated protein 1)
- SKP2 (S-phase kinase associated protein 2)
- SPAST (spastin)
- SPDYA (speedy/RINGO cell cycle regulator family member A)
- TACC3 (transforming acidic coiled-coil containing protein 3)
- TAF2 (TATA-box binding protein associated factor 2)
- TPD52L1 (TPD52 like 1)
- TRIM71 (tripartite motif containing 71)
- UBE2A (ubiquitin conjugating enzyme E2 A)
- UBE2C (ubiquitin conjugating enzyme E2 C)
- UBE2S (ubiquitin conjugating enzyme E2 S)
- USH1C (USH1 protein network component harmonin)
- USP22 (ubiquitin specific peptidase 22)
- USP26 (ubiquitin specific peptidase 26)
- USP29 (ubiquitin specific peptidase 29)
- USP37 (ubiquitin specific peptidase 37)
- WEE1 (WEE1 G2 checkpoint kinase)
- ZNF324 (zinc finger protein 324)

GO term: mitotic cell cycle phase transition
The cell cycle process by which a cell commits to entering the next mitotic cell cycle phase.
Identifier: GO:0044772
Parent terms: is a cell cycle phase transition; is a mitotic cell cycle process
Child terms with annotated genes: G1/S transition of mitotic cell cycle (70); G2/M transition of mitotic cell cycle (45); metaphase/anaphase transition of mitotic cell cycle (6); exit from mitosis (11)
